Transcription factor: RFX6 (regulatory factor X6)
Species: Homo sapiens
Database: ChEA3 tissue library, adipose
Content: genes co-expressed with the factor in samples of this tissue

Co-expressed genes (300):
SLC30A8 PKHD1 CASR C1orf210 SLC35F3 A1CF MNX1 IAPP PRSS3P1 TRPV6 GGT6 OVOL2 PRSS3P5 GOLT1A CFTR FOXA3 CRYBA2 GUCA1C TMPRSS2 CTRC VTCN1 SLC30A2 IL22RA1 PNLIPRP1 CELP
KIRREL2 SERPINA4 PTF1A KIF12 AMY2A PNLIP SPINK1 NR0B2 REG1CP KLK1 CELA2A SST GCG PRSS3P2 AQP12A AKR7A3 CD24 GP2 AQP12B AQP8 SYCN PNLIPRP2 RP11-331F4.4 PRSS1 REG1A
REG3G INS BHLHA15 REG1B CTRB2 BICDL2 CELA3A SERPINI2 CTRB1 CLPS PLA2G1B CELA3B PRSS2 SLC39A5 CEL CUZD1 CPB1 CPA1 PDIA2 CPA2 CHRM3 TMEM125 OLFM4 RBPJL CELA2B
GNMT GJB1 PPY CLDN10 G6PC2 ALDOB GLS2 KCNK16 GSTA2 HPN FGL1 CHGA LEFTY1 SERPINA3 PRR15L CRB3 FAAH2 GATM CLDN4 FAM3B BSPRY AMBP CTRL RP11-468N14.5 KCNJ16
RP11-709P2.1 DPEP1 SCGB2A1 SFRP5 AC068831.17 RAP1GAP RP11-569D9.5 BRSK2 CAMSAP3 RP11-407N17.3 PRSS16 PROM1 TMEM52 CFC1 SERPINA6 UGT2B15 MFSD6L CLDN3 EPCAM HGD SYTL1 KDF1 LARGE2 ARHGDIG LLGL2
RP11-680E19.2 HNF4G ALB SMIM22 PRODH2 KRTCAP3 RORC PRSS8 SCML2P1 ERICH5 TACSTD2 ELAPOR1 KCNJ11 NKX6-1 MYLK2 ELF3 NPHS1 HNF1A REG4 HABP2 CHDH TMED11P TM4SF4 EPO NRTN
RHOV CBLC GC ELMO3 CHGB AC243734.1 CHMP4C HTR3A FXYD2 SYT6 SPINT1 WNK2 ANKRD22 RAB25 AP1M2 SPSB4 SDHDP1 CDX2 PAIP2B UNC5CL SLC43A1 INAVA PDX1 ERO1B TECPR1
NPM2 CCDC198 ABCC8 ITIH4 F11 REG3A EGF RBP1 TMED6 FGFR3 TMC4 TPRN LAD1 RP11-206P5.2 SHISAL2B C1orf116 CTNND2 GRB7 IMPA2 RP11-407P18.1 KIF1A MAT1A TRIM50 FA2H PCSK1N
GATA4 PGGHG ACY3 ILDR1 ERP27 TTR TBC1D30 PLEKHS1 CLDN7 CDH1 BNIP5 VGF COMTD1 C10orf120 CCNO INSM1 ENTREP2 KRT8 FFAR1 GPRIN2 HEYL CCDC187 SHC2 DERL3 SCTR
RBBP8NL NEURL3 ESRP2 ESRP1 CNKSR1 SLC44A4 RNF186 FAM174B NRG4 CAMK2N2 SERPINB1 PGBD5 XBP1 RNF43 ARSL HEPACAM2 KSR1 CHRNB3 HOMER2 EDN3 SPTBN2 DEFB1 RASSF6 LSR MT1G
RIPK4 CLPSL2 CXCL17 PCP2 ZNF98 CELF3 MT1H SYBU SOWAHB RP11-40A7.2 MARCHF11 CTSLP6 RHOXF1P3 UCN3 HID1 EHF RAB17 RP4-809F18.1 ANO9 NANOGP7 SUSD4 RP6-149D17.1 PSMD6 PAK6 RHOXF1P1
SLC38A8 SLC44A3 DPP10 OR5M13P HOOK1 RASSF7 SERPINA5 CEACAM6 OR7E163P FXYD3 NPY ENKD1 SLC4A4 FBXO2 DUSP26 OR52J1P PRSS22 OR2B8 SPINT2 RP5-1187M17.10 PLEKHG7 P2RX1 RP11-420K14.2 KCNK5 CCKBR
